# GABA-A receptor activity

Organism: Macaca mulatta
Source: Gene Ontology annotations
Aspect: molecular function
Evidence codes: IBA biological aspect of ancestor; IEA electronic annotation; ISS sequence or structural similarity

Combining with the amino acid gamma-aminobutyric acid (GABA, 4-aminobutyrate) to initiate a change in cell activity. GABA-A receptors function as chloride channels.

Genes annotated directly (4):
- GABRB3 (gamma-aminobutyric acid type A receptor subunit beta3): enables, IEA; IBA
- GABRB2 (gamma-aminobutyric acid type A receptor subunit beta2): enables, IEA; IBA; ISS
- GABRB1 (gamma-aminobutyric acid type A receptor subunit beta1): enables, IEA; IBA
- GABRR3 (gamma-aminobutyric acid type A receptor subunit rho3): enables, IBA

Genes annotated directly: enables, IEA | contributes to, IBA (5):
- GABRA2 (gamma-aminobutyric acid type A receptor subunit alpha2)
- GABRG2 (gamma-aminobutyric acid type A receptor subunit gamma2)
- GABRE (gamma-aminobutyric acid type A receptor subunit epsilon)
- GABRA5 (gamma-aminobutyric acid type A receptor subunit alpha5)
- GABRA1 (gamma-aminobutyric acid type A receptor subunit alpha1)

Genes annotated directly: enables, IBA; IEA (5):
- GABRP (gamma-aminobutyric acid type A receptor subunit pi)
- GABRQ (gamma-aminobutyric acid type A receptor subunit theta)
- GABRR1 (gamma-aminobutyric acid type A receptor subunit rho1)
- GABRD (gamma-aminobutyric acid type A receptor subunit delta)
- GABRR2 (gamma-aminobutyric acid type A receptor subunit rho2)

Genes annotated directly: contributes to, IBA | enables, IEA (5):
GABRA3 GABRA4 GABRA6 GABRG1 GABRG3

Identifier: GO:0004890
Synonyms: ionotropic GABA receptor activity
Parent terms: is a GABA receptor activity
